microRNA set: P00060 Ubiquitin proteasome pathway
Species: Rattus norvegicus
Database: miEAA, miRWalk Pathways mature

microRNAs (1):
- rno-miR-199a-5p
